endosomal lumen acidification (GO:0048388)
Mus musculus, miEAA, GO Annotations indirect mature

microRNAs (2):
- mmu-miR-21a-5p
- mmu-miR-7b-5p
